Gene list: vulval invagination variant L4 WBPhenotype:0000510
Species: Caenorhabditis elegans
Database: WormEnrichr library Phenotypes WormBase 2018
Set type: genes associated with a phenotype

Genes (31):
sqv-2, evl-18, sqv-1, gale-1, evl-7, fos-1, evl-14, evl-12, cye-1, evl-8, evl-19, evl-4, lin-17, evl-15, apc-1, evl-24, lin-11, evl-17, let-418, evl-23, sqv-3, sqv-5, evl-21, sqv-4, sqv-6,
evl-20, evl-6, evl-9, sqv-7, evl-16, evl-13
